Organism: Saccharomyces cerevisiae S288C
Source: Alliance of Genome Resources disease annotations
Evidence codes: IEA electronic annotation

Associated genes (2):
- PUS1 (pseudouridine synthase PUS1): implicated via orthology, IEA based on Pus1 (Mmu)
- PUS2 (pseudouridine synthase PUS2): implicated via orthology, IEA based on Pus1 (Mmu)

Further genes annotated to more specific terms (1):
MSY1

Disease: myopathy, lactic acidosis, and sideroblastic anemia
A mitochondrial myopathy that is characterized by progressive exercise intolerance manifesting in childhood, onset of sideroblastic anaemia around adolescence, lactic acidaemia, and mitochondrial myopathy.
Identifier: DOID:0080099
Synonyms: HEREDITARY SIDEROBLASTIC ANEMIA WITH MYOPATHY AND LACTIC ACIDOSIS; Mitochondrial myopathy and sideroblastic anemia; MLASA
Parent terms: is a mitochondrial myopathy; is a sideroblastic anemia
Child terms with annotated genes: myopathy, lactic acidosis, and sideroblastic anemia 1 (2); myopathy, lactic acidosis, and sideroblastic anemia 2 (1)
